Organism: Homo sapiens
Source: Enrichr library Elsevier Pathway Collection
Set type: genes taking part in a curated pathway
Resource: http://www.transgene.ru/disease-pathways/

Genes (10):
AKR1B10 ELOVL2 ELOVL5 FADS1 FADS2 HADHA HSD17B12 PECR PTGS2 TECR

Gene list: Omega-6-Fatty Acid Metabolism
